# remethylation pathway of homocysteine metabolism - cobalamin independent, betaine dependent

Organism: Rattus norvegicus
Source: Rat Genome Database Pathway Ontology annotations
Evidence codes: IDA direct assay; ISO sequence orthology

The route of homocysteine remethyation to methionine that mainly occurs in the liver and requires betaine as the methyl donor.

Genes annotated directly (1):
- Bhmt (betaine-homocysteine S-methyltransferase): IDA PMID:15845641; ISO from SMPDB; ISO PMID:20346934; 1 more

Genes annotated directly: ISO from SMPDB (7):
Chdh, Mtr, Pemt, Aldh7a1, Ahcy, Mat2a, Mat2b

Identifier: PW:0000401
Parent terms: part of homocysteine metabolic pathway
